Organism: Sus scrofa
Source: TISSUES (Jensen lab), knowledge channel; confidence from 1 to 5
Aspect: BrendaTissueOBO

Genes annotated directly: confidence 4, UniProtKB-RC (4):
- CYB561 (cytochrome b561)
- GAL (galanin and GMAP prepropeptide)
- CHGB (chromogranin B)
- ADM (adrenomedullin)

Term: adrenal medulla
The inner, reddish-brown portion of the adrenal glands that synthesizes, stores, and releases epinephrine and norepinephrine.
Identifier: BTO:0000049
Parent terms: part of adrenal gland
